Organism: Homo sapiens
Source: GenCC gene-disease validity submissions

Genes (1):
- RBBP8 (RB binding protein 8, endonuclease): moderate (autosomal recessive, Ambry Genetics); strong (autosomal recessive, PanelApp Australia) PMID:21998596 PMID:34270086

Disease: Seckel syndrome 2
Identifier: MONDO:0011715
